# Vascular System Injuries

Organism: Homo sapiens
Source: miEAA, miRWalk Diseases mature

microRNAs (1):
hsa-miR-24-3p
